Organism: Homo sapiens
Source: DSigDB
Evidence: text mining of abstracts

Genes named with it (1):
- CACNA1S (calcium voltage-gated channel subunit alpha1 S): PMID 24372835, 23255675, 21487241, 23524089, 21596710, 21925266

Compound: isradipine
